chemical compound accumulation: increased (3-mercaptohexyl acetate)
Saccharomyces cerevisiae S288C, Saccharomyces Genome Database phenotype annotations

Parent terms: is a chemical compound accumulation: increased

Genes whose perturbation gives this phenotype (2):
- CYS4 (cystathionine beta-synthase CYS4): null, homozygous diploid PMID:22684328
- GCN4 (amino acid starvation-responsive transcription factor GCN4): null, homozygous diploid PMID:22684328
